Organism: Mus musculus
Source: Alliance of Genome Resources disease annotations
Evidence codes: IEA electronic annotation

Associated genes (1):
- Traf3 (TNF receptor-associated factor 3): implicated via orthology, IEA based on TRAF3 (Hsa)

Disease: immunodeficiency 132B
A primary immunodeficiency disease that is characterized by recurrent upper and lower respiratory infections caused by various pathogens beginning in childhood, B-cell lymphoid hyperplasia, and dysregulation of T-cell subsets and function and that has material basis in heterozygous loss-of-function mutation in the TRAF3 gene on chromosome 14q32.
Identifier: DOID:0061097
Synonyms: IMD132B
Parent terms: is a autosomal dominant disease; is a primary immunodeficiency disease
